Organism: Homo sapiens
Source: Enrichr library Rummagene signatures
Set type: gene sets mined from supplementary tables of open-access papers
Resource: https://rummagene.com/

Labelled down (2019):
AATF, ABCA1, ABCB11, ABCC1, ABCF1, ABCG1, ABCG2, ABHD12B, ABHD6, ABLIM2, ABLIM3, ABO, ABR, ABRA, ABTB2, ACACA, ACER3, ACKR3, ACO2, ACOXL, ACP1, ACP7, ACSL3, ACSS1, ACTL7B,
ACTN2, ACTRT2, ACYP2, ADAM11, ADAM18, ADAM23, ADAMTS1, ADAMTS12, ADAMTS14, ADAMTS16, ADAMTS17, ADAMTS18, ADAMTS8, ADAMTS9, ADARB2, ADCK1, ADCY2, ADCY8, ADD3, ADGB, ADGRA1, ADGRB3, ADGRG1, ADGRG2, ADGRG5,
ADGRL2, ADI1, ADK, ADORA2B, ADPGK, ADRA1B, ADRA1D, ADRA2A, ADSS1, AEBP2, AFAP1, AFP, AFTPH, AGAP1, AGBL1, AGMO, AGO2, AGPS, AGR2, AGR3, AGTPBP1, AHSP, AIF1L, AJAP1, AK1,
AK5, AKAIN1, AKAP13, AKR1B10, AKR1B15, ALB, ALDH7A1, ALDH8A1, ALG8, ALK, ALPK2, AMD1, AMOTL2, AMZ2, ANAPC1, ANGEL2, ANGPT1, ANK2, ANKFY1, ANKH, ANKRD28, ANKRD9, ANO3, ANO7, ANXA1,
ANXA13, ANXA2, ANXA2P2, ANXA8, ANXA8L1, AP1S3, APBB2, APLF, APOL1, APOL2, APOL3, APOL4, AQP4, AQP6, AR, ARHGAP10, ARHGAP15, ARHGAP21, ARHGAP22, ARHGAP26, ARHGEF3, ARL8B, ARL9, ARMC10, ARMC3,
ARMH1, ARRDC2, ARRDC5, ARSB, ART3, ASAH2, ASAP1, ASB1, ASB13, ASB18, ASB5, ASCL1, ATE1, ATF3, ATF6, ATG4C, ATL2, ATP10A, ATP10B, ATP1A1, ATP1B1, ATP2B4, ATP6V1F, ATP8A1, ATP8A2,
ATP8B4, ATP9B, ATPAF2, ATPSCKMT, ATXN1, ATXN7L3B, AUTS2, AVPR1B, AZGP1, B3GALT1, B3GAT1, B3GNT2, B3GNT5, B3GNT6, B4GALT5, B9D1, BAALC, BAIAP2, BAK1, BANF2, BANP, BATF, BAZ2A, BBOX1, BCAR3,
BCHE, BCKDHB, BCL2, BCL2L11, BCL3, BCL6, BCL7A, BCLAF1, BCO1, BDH1, BDKRB1, BDKRB2, BEND4, BEND5, BHLHA9, BHLHE40, BIN1, BLCAP, BMP3, BMP8A, BMP8B, BNIP5, BOD1, BOD1L1, BOD1L2,
BORCS5, BPGM, BRCA1, BST1, BST2, BTBD3, BTLA, BUD13, C1D, C1GALT1, C2CD5, C9, CA10, CA6, CAAP1, CAB39L, CABP1, CACNA1A, CACNA1B, CACNA1C, CACNA1E, CACNG3, CADM1, CADPS, CALCA,
CALM3, CALML3, CALN1, CAMK1D, CAMK4, CAMKK1, CAMSAP1, CAMTA1, CAP1, CAPN15, CAPN5, CAPZA3, CARD14, CARM1, CARS1, CASP4, CASP5, CAST, CASZ1, CATSPERB, CCBE1, CCDC102A, CCDC125, CCDC158, CCDC177,
CCDC3, CCDC34, CCDC57, CCDC59, CCDC71L, CCDC8, CCDC88A, CCDC90B, CCDC91, CCDC93, CCKBR, CCN4, CCND1, CCNH, CCNL1, CCRL2, CCT2, CCT5, CCZ1, CCZ1B, CD151, CD180, CD200, CD320, CD38,
CD3D, CD3E, CD47, CD9, CDADC1, CDC20, CDC42SE2, CDC50A, CDC7, CDCP1, CDH12, CDH13, CDH16, CDH19, CDH20, CDK17, CDK19, CDK20, CDK5R1, CDYL, CEACAM16, CECR2, CENPC, CENPQ, CEP350,
CEP57, CEP85, CERS4, CES5A, CFAP299, CFAP36, CFAP57, CFAP58, CFAP97, CHAF1B, CHD1, CHD7, CHI3L1, CHIT1, CHMP4B, CHMP4BP1, CHMP6, CHN1, CHN2, CHRAC1, CHRFAM7A, CHRNA4, CHRNA7, CHST2, CHST3,
CHSY3, CHTF8, CIB4, CILK1, CILP, CKAP5, CLASRP, CLDN11, CLDN14, CLDN17, CLDN23, CLEC18A, CLEC18B, CLEC18C, CLEC2L, CLEC3B, CLGN, CLIP4, CLNK, CLVS1, CLYBL, CMKLR1, CMTR2, CNGB3, CNOT11,
CNOT4, CNOT6, CNTN4, CNTN6, CNTNAP4, COBL, COBLL1, COG6, COL11A1, COL14A1, COL23A1, COL4A1, COL4A2, COL5A2, COL9A2, COPS8, COPS9, CPA6, CPLX2, CPNE3, CPPED1, CPS1, CRACR2A, CRAMP1, CRBN,
CRIM1, CRMP1, CRTAP, CSF1R, CSF2, CSF3, CSMD1, CSNK1D, CSNK1G3, CSNK2A1, CSNK2A3, CST11, CST7, CST8, CSTF2T, CTAGE1, CTAGE15, CTAGE4, CTAGE6, CTAGE8, CTAGE9, CTNNA2, CTNNB1, CTPS1, CTSO,
CTTNBP2, CTTNBP2NL, CUTA, CUX1, CWF19L2, CXCL11, CXCL12, CXCL16, CXXC1, CXXC4, CXXC5, CYBRD1, CYFIP1, CYLC2, CYLD, CYP1B1, CYP27A1, CYP2R1, CYP39A1, CYSLTR2, CYTH1, CYYR1, DCC, DCHS2, DCP2,
DCT, DCTD, DCUN1D2, DDI1, DDIT4L, DDX18, DENND5A, DEPDC1, DERL1, DERPC, DGCR6, DGCR6L, DGKB, DHCR24, DHRS9, DHX35, DIRAS2, DIS3L, DISC1, DKK1, DKK2, DLD, DLG1, DLG2, DLGAP1,
DLX1, DMBT1, DMD, DMRT2, DMRTB1, DMXL2, DNA2, DNAH17, DNAH5, DNAH9, DNAI2, DNAJA2, DNAJB6, DNAJC1, DNAJC19, DNASE1L3, DNER, DNM2, DNMT3L, DOCK1, DOCK4, DOK1, DOK4, DOK6, DPF3,
DPP10, DPP6, DPP7, DPY19L2, DPY19L2P1, DPY19L2P2, DRC3, DRD1, DRD4, DRD5, DSCAM, DTD1, DTL, DTWD1, DUSP1, DUSP10, DUSP16, DUSP26, DUSP3, DYNC1H1, DYNC2LI1, DYRK2, DYRK4, DYTN, EBNA1BP2,
ECE1, ECRG4, EDAR, EDARADD, EDEM3, EDIL3, EDN1, EEF2KMT, EFHB, EFHD1, EFR3A, EGR3, EHHADH, EIF1, EIF3C, EIF3CL, EIF4G3, ELAC2, ELAPOR2, ELK3, ELMO1, ELOVL5, EMCN, EML1, EMP1,
EN1, ENDOU, ENKUR, ENO1, ENPP2, ENPP7, ENTPD2, ENTREP2, EPC2, EPHX1, EPN2, EQTN, ERBB4, ERBIN, ERC1, ERCC4, ERI1, ERICH1, ERMN, ERMP1, ERO1A, ERO1B, ERRFI1, ERVFRD-1, ESRRB,
ESRRG, ETAA1, ETNPPL, ETS1, ETV4, EVI2B, EVI5L, EVL, EXOC1, EYA1, EYA4, FA2H, FABP5, FABP5P3, FAM107B, FAM124A, FAM168A, FAM169A, FAM174A, FAM181B, FAM186B, FAM227B, FAM25A, FAM25C, FAM25G,
FAM43A, FAM47E, FAM47E-STBD1, FAM76A, FAM76B, FAM78B, FAM86B1, FAM86B2, FAN1, FANCL, FARS2, FASN, FAT3, FBH1, FBLN7, FBRSL1, FBXL13, FBXL7, FBXL8, FBXO15, FBXO25, FBXO27, FBXO31, FBXO38, FBXO48,
FBXW7, FBXW8, FEM1B, FEZ2, FFAR2, FGD2, FGF1, FGF6, FGFBP1, FGFR1OP2, FGFR2, FGGY, FICD, FILIP1, FKBP4, FKBP9, FLNC, FLRT3, FMN1, FMOD, FN3K, FNBP1, FNDC3A, FNDC9, FOXA1,
FOXB1, FOXD3, FOXE1, FOXF2, FOXI3, FOXN2, FOXN3, FOXO3, FRMD4B, FRMPD2, FRMPD2B, FRS2, FSTL4, FSTL5, FTO, FXYD3, FZD6, GABRG3, GAL, GALNT15, GALNT18, GALNT9, GAN, GAREM1, GAREM2,
GARNL3, GASK1B, GATB, GATD3, GBA1, GBX2, GCK, GCM1, GCNT4, GEN1, GFPT2, GGA1, GGACT, GGT1, GGT2P, GGT3P, GGTLC1, GGTLC2, GGTLC3, GID4, GIGYF2, GJA5, GJA8, GJC1, GK5,
GKAP1, GLDN, GLG1, GLIPR2, GLIS1, GLRX3, GLT1D1, GLYATL3, GLYR1, GMDS, GNA14, GOLPH3, GPAM, GPATCH2, GPC6, GPHRA, GPHRB, GPR12, GPR137C, GPR143, GPR156, GPR158, GPR179, GPR39, GPR85,
GPRC5A, GPRC5D, GRB10, GRB14, GREB1L, GREM2, GRHL1, GRIA2, GRIA3, GRIK1, GRIK3, GRIK4, GRIN1, GRK1, GRK5, GRM3, GRM4, GRM7, GRXCR1, GSDMA, GSK3B, GSS, GSTA1, GSTA2, GSTA3,
GSTA5, GTF2H5, GTPBP4, GUCD1, GUCY1A2, GXYLT2, GYPC, H2BC13, HAAO, HADHA, HADHB, HAPSTR1, HCN4, HECW1, HECW2, HERC2, HERC6, HERPUD2, HES1, HES3, HGSNAT, HHIPL2, HINT1, HIP1, HIP1R,
HIPK2, HK2, HK3, HLX, HMBS, HMG20A, HNRNPA0, HNRNPA3, HOOK1, HOPX, HPF1, HPN, HRH4, HS1BP3, HS3ST1, HS3ST2, HS3ST3A1, HS3ST4, HS6ST1, HSBP1, HSD17B3, HSD17B4, HSPA4, HSPG2, HTR4,
HTRA1, HTT, HYDIN, HYKK, ICE1, ID4, IER3, IER5, IFNE, IFNGR1, IFNK, IFT54, IGLL1, IGLL5, IHO1, IKBKE, IKZF2, IL12B, IL12RB2, IL15RA, IL20RA, IL2RA, IL9, ILKAP, IMMP2L,
INF2, ING2, INPP5K, INSIG2, INSM1, INTS6, INTS7, IP6K3, IPO5, IQSEC1, IRAK3, IRF6, IRS1, IRS2, IRX3, ISLR2, ITGA1, ITGA11, ITGA2, ITPKB, ITPR2, IYD, IZUMO1R, JAKMIP1, JAM2,
JCHAIN, JDP2, JUN, KALRN, KARS1, KAT14, KAT6B, KAZN, KCNA1, KCNA5, KCNAB2, KCND3, KCNE1, KCNG1, KCNG2, KCNH5, KCNH8, KCNK1, KCNK12, KCNK13, KCNMA1, KCNMB2, KCNN2, KCNQ2, KCNRG,
KCNU1, KCNV1, KCTD16, KCTD21, KDM4B, KDM4C, KHDRBS2, KIF13A, KIF1B, KIF26B, KIF2A, KIF2B, KIF2C, KIF5C, KLF6, KLF9, KLHL13, KLHL14, KLHL25, KLHL30, KLHL38, KLHL5, KNDC1, KPNA2, KPNA6,
KRABD5, KRT17, KRTAP10-1, KRTAP10-10, KRTAP10-11, KRTAP10-12, KRTAP10-2, KRTAP10-3, KRTAP10-4, KRTAP10-5, KRTAP10-6, KRTAP10-8, KRTAP10-9, KRTAP11-1, KRTAP7-1, KRTDAP, KSR1, KYAT1, KYNU, L1TD1, LACTB2, LAMA3, LAMB1, LAMC3, LANCL1,
LAPTM4A, LARP6, LAX1, LDLRAD2, LGALS9, LGALS9B, LGALS9C, LGALSL, LGSN, LHFPL2, LHX3, LIG4, LIMS2, LINGO1, LITAF, LMAN1, LMBRD1, LMBRD2, LMCD1, LMNB1, LMO1, LMTK1, LMX1B, LOXL3, LPAR1,
LPGAT1, LPIN2, LPP, LRIG1, LRIG2, LRP12, LRP2BP, LRP4, LRP8, LRRC20, LRRC3, LRRC3B, LRRC49, LRRC4B, LRRC4C, LRRC55, LRRC7, LRRC8A, LRRN1, LRRTM1, LSAMP, LSM7, LSM8, LTF, LTO1,
LUZP2, LYAR, LYL1, LYPD1, LYPD6, LYPD6B, LYPD8, LYPLAL1, LYRM4, LYSMD4, M1AP, MAB21L3, MACIR, MACROD2, MAD2L1, MAGEB5, MAGI1, MAGI3, MAJIN, MAML2, MAN2A1, MAP1LC3A, MAP1LC3B, MAP1LC3B2, MAP3K7,
MAP3K9, MAP4K4, MAP6D1, MAP7, MAPK1, MAPK4, MAPK7, MAPK8IP3, MAPK9, MARK1, MATN1, MBD2, MBNL1, MBNL2, MBTD1, MC1R, MCC, MCM10, MCRS1, ME1, MECOM, MED13L, MED24, MED27, MELK,
MEMO1, MEOX1, MEPE, MERTK, METAP1D, METRNL, METTL16, METTL25, METTL2A, METTL2B, METTL4, MEX3B, MEX3C, MFAP3L, MFAP4, MFHAS1, MFSD2A, MFSD6, MGA, MGAM2, MGAT4D, MGAT5, MGME1, MGMT, MIA2,
MICA, MICB, MICU3, MIS18BP1, MISP, MITF, MKI67, MKRN2, MLKL, MLXIP, MMUT, MOB4, MOG, MOGAT1, MON1B, MPHOSPH8, MPP3, MPP4, MPPED1, MRPL13, MRPL3, MRPL32, MRPL39, MRPS10, MS4A1,
MS4A12, MSANTD1, MSANTD2, MSANTD3-TMEFF1, MSH6, MSRA, MSRB2, MSX2, MTAP, MTBP, MTCL1, MTMR12, MTMR2, MTMR6, MTNR1B, MTPAP, MTR, MTTP, MTUS2, MUC5B, MUSK, MVB12A, MVB12B, MVD, MYH7B,
MYL1, MYL12A, MYL12B, MYL7, MYO10, MYO18A, MYO1D, MYO3A, MYO3B, MYOM1, MYOM2, MYOT, MYRIP, MYSM1, MYT1L, N4BP2, NABP1, NACC2, NADK2, NAGPA, NALF1, NAMPT, NAPEPLD, NAT1, NAT10,
NAT2, NAV3, NCAM1, NCAM2, NCBP3, NCK2, NCKAP5, NCOA7, NDC80, NDE1, NDN, NDRG1, NDST3, NDST4, NDUFV2, NEBL, NECAB1, NEDD4L, NEDD9, NEK2, NELL2, NEMP2, NENF, NEO1, NETO1,
NETO2, NEURL1B, NEXN, NFATC1, NFATC2, NFE2L2, NFE2L3, NFIA, NFIB, NFIX, NGLY1, NIBAN1, NIN, NIPA2, NIPAL4, NIPSNAP1, NKAIN2, NLN, NME4, NMI, NMU, NNAT, NNMT, NOCT, NOD1,
NOMO1, NOMO2, NOMO3, NOP58, NOSTRIN, NOTCH2, NOVA1, NPAS2, NPDC1, NPFFR1, NPHP4, NPR1, NPVF, NR3C1, NR3C2, NR4A2, NR5A1, NR5A2, NR6A1, NRCAM, NRG1, NRIP1, NRN1, NRSN1, NRXN3,
NSG1, NSMCE2, NSMCE3, NT5C1B, NT5C1B-RDH14, NTM, NTMT1, NTN4, NTRK2, NUDCD1, NUDT12, NUDT16, NUDT7, NUMB, NUP153, NUP214, NUP54, NXN, NXPE2, OAS3, OAZ2, OCA2, OLA1, OLFML2B, OLIG3,
OMG, ONECUT1, OPA1, OPALIN, OPCML, OPHN1, OPLAH, OPN5, OPTN, OR11L1, OR2K2, OR4F6, OR5AK2, OR5AK3P, OR6B2, OR6B3, OR8D1, OR8G5, OR9G4, OSBPL9, OSR1, OSTC, OTOR, OVOL2, OXR1,
OXSM, P3H2, P4HA2, PABPC4L, PACRG, PAFAH1B1, PAFAH1B2, PALMD, PAM16, PANX1, PAPLN, PAPPA2, PAPSS1, PARD3, PARN, PARP4, PARVG, PASK, PATJ, PC, PCBP3, PCDH15, PCDH9, PCNX1, PCP4,
PCSK1, PCSK2, PDCD6IP, PDCL3, PDE10A, PDE11A, PDE1C, PDE3A, PDE4DIP, PDE9A, PDGFA, PDGFC, PDGFD, PDHA1, PDLIM3, PDP1, PDPN, PDZD2, PEAK1, PEBP4, PEG3, PELO, PEMT, PEX14, PEX2,
PFKFB3, PFKP, PGM3, PGS1, PHACTR1, PHB1, PHF10, PHF3, PHF5A, PHLDA3, PHLPP1, PHTF1, PHTF2, PHYHD1, PHYHIPL, PHYKPL, PI16, PICK1, PID1, PIGM, PIGU, PIGZ, PIK3C3, PIK3CG, PIK3R1,
PIM1, PIP4K2A, PITPNA, PKN2, PLCZ1, PLD1, PLD5, PLEK, PLEKHA5, PLEKHD1, PLEKHG1, PLEKHG3, PLEKHG6, PLEKHH2, PLET1, PLIN3, PLN, PLPP3, PLPP6, PLPPR1, PLPPR4, PLVAP, PLXNA4, PMP2, PNPO,
PODXL, POFUT2, POFUT3, POLR3H, POM121L12, POM121L2, POMK, POP5, POPDC3, POU5F1, POU5F1B, PPARG, PPFIBP1, PPM1E, PPM1H, PPM1K, PPP1R14A, PPP1R14C, PPP1R21, PPP1R36, PPP1R3B, PPP1R3G, PPP1R7, PPP2R2B, PPP2R2C,
PPP2R5A, PPP2R5C, PPP3CA, PPP4R2, PPP4R3A, PPP6R3, PRCP, PRDM2, PRDM5, PRDM7, PRDM9, PRELP, PREP, PREX1, PREX2, PRICKLE2, PRKCQ, PRKCZ, PRMT2, PRMT8, PRNP, PROSER2, PRR11, PRR18, PRR36,
PRR5L, PRSS1, PRSS2, PRSS3, PRSS3P2, PRSS55, PRXL2B, PSD2, PSMA2, PSMB1, PSMD3, PSMD7, PSMF1, PSMG4, PTBP2, PTCHD4, PTHLH, PTK2, PTPN23, PTPN3, PTPRE, PTPRN2, PTPRO, PTPRS, PTTG1IP,
PTX3, PUDP, PWP2, PXDC1, PXDN, PYGL, QKI, QSOX1, QTGAL, RAB11A, RAB20, RAB2A, RAB38, RAB3GAP2, RAB4A, RACGAP1, RAD17, RAD51AP1, RAD51B, RAF1, RALA, RALGAPA2, RAMP1, RANBP2, RANBP3L,
RAP2A, RAPGEF1, RAPGEF6, RASGEF1C, RASGRP1, RASSF3, RBBP6, RBBP8, RBFOX1, RBFOX3, RBM17, RBMS1, RBMS2, RBPJ, RCAN2, RCN1, RCOR1, RD3L, RDH8, RDX, RECK, REEP5, RELN, RELT, REP15,
RERE, RFC3, RFPL4B, RFTN2, RFX8, RFXAP, RGMA, RGMB, RGS10, RGS22, RGS3, RGS6, RGS7, RHOB, RHOBTB3, RHOH, RHOU, RIC1, RICTOR, RILPL1, RIPPLY2, RMDN1, RNASEH2B, RNF130, RNF135,
RNF144A, RNF38, ROBO1, ROBO2, ROBO3, ROCK1, ROGDI, RORB, RPAP3, RPGRIP1L, RPL31, RPL32, RPL39L, RPRD1B, RPS24, RPTOR, RRAD, RTN1, RTN4R, RUFY2, RUMY1, RUMY2, RUMY3, RUMY4, RUNX1,
RWDD2A, RWDD4, RXFP1, RYK, SALL1, SAMSN1, SAMTOR, SARDH, SATB1, SBF2, SCAMP1, SCAP, SCARB2, SCEL, SCG5, SCHIP1, SCUBE1, SCUBE2, SDC1, SDCCAG8, SDK1, SEC11C, SEC14L1, SEC14L5, SEC22B,
SECISBP2, SEMA4D, SEMA4F, SEMA6D, SERAC1, SERBP1, SERINC5, SERPINA11, SERPINA6, SESN3, SETMAR, SFPQ, SFSWAP, SFT2D3, SGCD, SGCZ, SGMS1, SGO1, SGSH, SGTB, SH2B2, SH3BP1, SH3BP2, SH3BP4, SH3RF3,
SH3TC2, SH3YL1, SHANK2, SHISA2, SHISA3, SHISA9, SHROOM3, SIAH3, SIK3, SIM1, SIPA1L2, SIVA1, SKA2, SKP2, SLAIN1, SLC15A4, SLC16A1, SLC16A3, SLC19A1, SLC1A1, SLC1A3, SLC20A2, SLC22A16, SLC22A23, SLC22A3,
SLC25A18, SLC25A23, SLC25A26, SLC25A27, SLC25A33, SLC25A36, SLC25A41, SLC25A48, SLC26A5, SLC27A3, SLC2A12, SLC2A8, SLC30A10, SLC30A5, SLC35F1, SLC35F3, SLC39A11, SLC44A1, SLC45A1, SLC66A2, SLC67A1, SLC7A1, SLC7A11, SLC7A14, SLC8A1,
SLC9A8, SLC9A9, SLC9D1, SLFNL1, SLX9, SMAD3, SMAD9, SMAP2, SMARCA2, SMC6, SMG8, SMIM19, SMIM20, SMOC2, SMPD1, SMYD3, SNAI2, SNAI3, SNAP91, SNN, SNRPD3, SNTB2, SNTG1, SNTG2, SNX25,
SNX29, SNX29P2, SNX3, SNX5, SNX9, SOCS6, SORBS2, SORCS1, SORCS3, SORL1, SOWAHB, SOX10, SOX2, SOX6, SP2, SP3, SP5, SPAG6, SPARC, SPATA17, SPATA18, SPATA6, SPATA9, SPATS1, SPCS3,
SPDYE4, SPECC1, SPIN1, SPOCK2, SPOCK3, SPP1, SPPL2B, SPRY4, SPSB1, SPTLC3, SRC, SRCIN1, SRD5A2, SRGAP1, SRGAP2, SRSF5, SSPN, SSTR1, ST18, ST3GAL1, ST6GAL1, ST6GAL2, ST6GALNAC3, ST6GALNAC5, ST6GALNAC6,
ST8SIA1, STARD13, STARD4, STK24, STK35, STMND1, STON1, STON1-GTF2A1L, STRA8, STRN, STUM, SUCNR1, SUCO, SULF1, SUMO1, SUMO3, SUSD5, SUSD6, SUZ12, SVEP1, SVIL, SWAP70, SYCE1L, SYK, SYN2,
SYNDIG1, SYNJ2, SYT1, SYT14, SYT3, TACC1, TADA2A, TAF13, TAF1B, TAFA2, TAFA5, TAMM41, TANK, TARS1, TARS3, TAS2R1, TASOR, TBATA, TBC1D5, TBC1D8, TBC1D9B, TBCEL, TBK1, TBL1X, TBL1Y,
TBX20, TBX3, TBXAS1, TCERG1L, TCF25, TCF4, TDP1, TDRP, TENM4, TENT4A, TERF2IP, TESC, TET2, TEX2, TEX29, TF, TFDP1, TFDP2, TFDP3, TGFBR2, TGFBR3, TGIF1, TGM2, TGM3, THADA,
THBS3, THBS4, THNSL2, THOC1, THOC3, THOC5, THRB, THUMPD2, TIE1, TIMD4, TIMM21, TJP1, TLE3, TLK2, TLL1, TLL2, TM2D2, TM4SF5, TMC3, TMC6, TMED1, TMEFF1, TMEFF2, TMEM114, TMEM117,
TMEM125, TMEM132B, TMEM132C, TMEM132D, TMEM135, TMEM144, TMEM14A, TMEM161B, TMEM167B, TMEM17, TMEM18, TMEM232, TMEM237, TMEM255B, TMEM39B, TMEM53, TMEM61, TMEM63A, TMEM67, TMEM74, TMEM74B, TMEM80, TMEM87B, TMPRSS9, TMTC2,
TMX1, TMX3, TNFAIP8, TNFRSF10A, TNFRSF10B, TNFRSF10C, TNFRSF10D, TNFRSF11A, TNFRSF9, TNIK, TNIP2, TNKS, TNNI1, TNPO1, TNR, TNRC6C, TOLLIP, TOM1L1, TOM1L2, TOPBP1, TP63, TPO, TPPP, TRADD, TRAF3,
TRAF5, TRAPPC10, TRAPPC11, TRAPPC12, TRERF1, TRHR, TRIB1, TRIM37, TRIM42, TRIM58, TRIM9, TRMT10A, TRPC4AP, TRPM1, TRPM3, TRPV2, TRPV6, TSEN2, TSHZ3, TSLIG3B, TSN, TSPYL1, TSPYL6, TTC34, TTC39C,
TTC6, TTI1, TTLL4, TTYH2, TXNDC11, TXNDC16, TYRO3, TYW1, TYW1B, UBA2, UBAC1, UBB, UBE2F, UBE2G1, UBE3A, UBE4B, UBLCP1, UBN1, UBQLN1, UCK2, UGGT1, UGT8, UHRF1, UMODL1, UNC5A,
UNC5D, UPB1, UPF2, UQCC2, USP12, USP14, USP17L1, USP17L10, USP17L11, USP17L12, USP17L13, USP17L15, USP17L17, USP17L18, USP17L19, USP17L2, USP17L20, USP17L21, USP17L22, USP17L24, USP17L25, USP17L26, USP17L27, USP17L28, USP17L29,
USP17L3, USP17L30, USP17L4, USP17L5, USP17L6P, USP17L7, USP17L8, USP20, USP25, USP29, USP33, USP35, USP44, USP46, USP47, UTP18, UTP25, UTP4, UTP6, UTS2, VAC14, VAMP3, VAPB, VASH1, VASH2,
VAV2, VGLL4, VIT, VMO1, VPS11, VPS13A, VPS37B, VRK2, VSNL1, WDFY1, WDFY2, WDR19, WDR4, WDR45, WDR47, WDR72, WDR75, WFS1, WT1, WTIP, WWC2, WWOX, WWP2, XIRP2, XKR9,
XPA, XPNPEP1, XXYLT1, XYLT1, YAE1, YEATS2, YIPF2, YIPF5, YJU2B, YPEL1, YPEL2, YTHDC2, YWHAQ, YWHAZ, ZBED5, ZBTB16, ZBTB20, ZBTB44, ZBTB49, ZC3H12A, ZC3H12C, ZC3H13, ZC3H6, ZC3H8, ZCCHC2,
ZDHHC11, ZDHHC11B, ZDHHC14, ZDHHC2, ZFAT, ZFHX3, ZFHX4, ZFP36L1, ZFP36L2, ZFPM2, ZFR, ZHX2, ZIC5, ZKSCAN1, ZMIZ1, ZMPSTE24, ZMYM4, ZMYND15, ZNF239, ZNF277, ZNF296, ZNF3, ZNF341, ZNF354C, ZNF366,
ZNF469, ZNF488, ZNF521, ZNF532, ZNF536, ZNF608, ZNF609, ZNF618, ZNF622, ZNF648, ZNF652, ZNF706, ZNF750, ZNF880, ZNHIT3, ZPLD1, ZSCAN21, ZSWIM6, ZWINT

Gene set: PMC7668098-pnas.2011884117.sd11.xlsx-GABA Hu down-DA GREs-genename
Study: PMC7668098
